Organism: Homo sapiens
Source: Harmonizome dataset DISEASES Text-mining Gene-Disease Association Evidence Scores
Set type: disease
Association: gene-disease associations from automated text-mining of biomedical literature
Measurement: association by text-mining

Genes (80):
- CD5 (CD5 molecule)
- SMUG1 (single-strand-selective monofunctional uracil-DNA glycosylase 1)
- NKX2-1 (NK2 homeobox 1)
- KIT (KIT proto-oncogene, receptor tyrosine kinase)
- FNTA (farnesyltransferase, CAAX box, subunit alpha)
- EGFR (epidermal growth factor receptor)
- CIC (capicua transcriptional repressor)
- FOXN1 (forkhead box N1)
- B3GAT1 (beta-1,3-glucuronyltransferase 1)
- TMSB4X (thymosin beta 4 X-linked)
- MTA2 (metastasis associated 1 family member 2)
- CD70 (CD70 molecule)
- DPYSL5 (dihydropyrimidinase like 5)
- TP53 (tumor protein p53)
- TAP1 (transporter 1, ATP binding cassette subfamily B member)
- NMT1 (N-myristoyltransferase 1)
- STPG1 (sperm tail PG-rich repeat containing 1)
- POMC (proopiomelanocortin)
- SYP (synaptophysin)
- KRT5 (keratin 5)
- LY75 (lymphocyte antigen 75)
- ENO2 (enolase 2)
- SLC2A1 (solute carrier family 2 member 1)
- TG (thyroglobulin)
- PPP1R9B (protein phosphatase 1 regulatory subunit 9B)
- PTPRC (protein tyrosine phosphatase receptor type C)
- GPR17 (G protein-coupled receptor 17)
- PAX8 (paired box 8)
- MPG (N-methylpurine DNA glycosylase)
- CD99 (CD99 molecule (Xg blood group))
- KRT13 (keratin 13)
- KRT19 (keratin 19)
- CD72 (CD72 molecule)
- TXNL1 (thioredoxin like 1)
- NUTM1 (NUT midline carcinoma family member 1)
- ERBB2 (erb-b2 receptor tyrosine kinase 2)
- MSLN (mesothelin)
- AVP (arginine vasopressin)
- SLC7A5 (solute carrier family 7 member 5)
- CALCA (calcitonin related polypeptide alpha)
- PCNA (proliferating cell nuclear antigen)
- ACOT13 (acyl-CoA thioesterase 13)
- IGF1R (insulin like growth factor 1 receptor)
- SST (somatostatin)
- CD4 (CD4 molecule)
- EREG (epiregulin)
- PTGER4 (prostaglandin E receptor 4)
- BRD4 (bromodomain containing 4)
- UMPS (uridine monophosphate synthetase)
- DPYD (dihydropyrimidine dehydrogenase)
- AK6 (adenylate kinase 6)
- CTNND1 (catenin delta 1)
- KRT7 (keratin 7)
- CALB2 (calbindin 2)
- SALL4 (spalt like transcription factor 4)
- AMPH (amphiphysin)
- LGI1 (leucine rich glioma inactivated 1)
- IGLV2-8 (immunoglobulin lambda variable 2-8)
- HDAC4 (histone deacetylase 4)
- ALPG (alkaline phosphatase, germ cell)
- ALPP (alkaline phosphatase, placental)
- ALPL (alkaline phosphatase, biomineralization associated)
- ACKR5 (atypical chemokine receptor 5)
- PDGFRA (platelet derived growth factor receptor alpha)
- CD74 (CD74 molecule)
- KRT20 (keratin 20)
- CD34 (CD34 molecule)
- INHA (inhibin subunit alpha)
- NDUFA5 (NADH:ubiquinone oxidoreductase subunit A5)
- FUT4 (fucosyltransferase 4)
- CHGA (chromogranin A)
- ASXL1 (ASXL transcriptional regulator 1)
- DAPK1 (death associated protein kinase 1)
- GNA15 (G protein subunit alpha 15)
- TICAM2 (TIR domain containing adaptor molecule 2)
- MAML2 (mastermind like transcriptional coactivator 2)
- NAPSA (napsin A aspartic peptidase)
- CDX2 (caudal type homeobox 2)
- FOXP3 (forkhead box P3)
- MUC2 (mucin 2, oligomeric mucus/gel-forming)

Gene set: thymic carcinoma
A thymus cancer that derives_from epithelial cells. The tumor cells in a thymic carcinoma look very different from the normal cells of the thymus, grow more quickly, and have usually spread to other parts of the body when the cancer is found. (Human Disease Ontology, DOID_3284)
